Organism: Mus musculus (genes given as human orthologs)
Source: Harmonizome dataset MPO Gene-Phenotype Associations
Set type: phenotype
Association: gene-phenotype associations from phenotyping studies of knockout mice
Measurement: association by various assays depending on phenotype

Genes (8):
ADM, BMP5, CDH5, DLL4, HOXA13, PAM, RAMP2, TBX4

Set: abnormal umbilical cord blood vessel morphology
any structural anomaly of the three blood vessels, usually one large umbilical vein and two small umbilical arteries, buried within Wharton's jelly, that transport blood to and from the placenta, where exchange between the mother and fetus takes place; the umbilical vein carries oxygenated, nutrient-rich blood from the placenta to the fetus, and the umbilical arteries carry deoxygenated, nutrient-depleted blood from the fetus to the placenta (Mammalian Phenotype Ontology, MP_0012300)
Link: http://www.informatics.jax.org/searches/Phat.cgi?id=MP:0012300
